Gene list: GOBP_POSITIVE_REGULATION_OF_MRNA_3_END_PROCESSING
Species: Mus musculus
Database: MSigDB 2026.2.Mm, GO biological process
Description: positive regulation of mRNA 3'-end processing
Exact source: GO:0031442

Members (5):
Ccnb1 Cdc73 Dhx36 Ncbp1 Ncbp2
